microRNA set: CCR10 chemokine receptor binding (GO:0031735)
Species: Homo sapiens
Database: miEAA, GO Annotations indirect mature

microRNAs (4):
- hsa-miR-26b-5p
- hsa-miR-335-5p
- hsa-miR-9-5p
- hsa-miR-148b-3p
